Relations of Homo sapiens WDR87 in curated interaction databases, through Pathway Commons

WDR87 interacts with ATXN3 (BioGRID) [PMID 30455355]; BMI1 (IntAct) [PMID 34316702]; CHMP4C (BioGRID) [PMID 31586073]; ECHS1 (BioGRID) [PMID 28878358]; GPS2 (BioGRID) [PMID 33961781]; H1-4 (IntAct/BioGRID) [PMID 30021884]; H1-5 (IntAct/BioGRID) [PMID 30021884]; HNF4A (BIND) [PMID 14988562]; HSPA8 (IntAct/BioGRID) [PMID 30021884]; MAPT (IntAct) [PMID 26402096]; NCL (IntAct/BioGRID) [PMID 30021884]; PRKN (BioGRID) [PMID 35256949]; RECQL4 (BioGRID) [PMID 29229926]; TRIM31 (BioGRID) [PMID 34650049]; TRIP4 (BioGRID) [PMID 27684187].